RNA export from nucleus
Aspergillus nidulans FGSC A4, Gene Ontology annotations

The directed movement of RNA from the nucleus to the cytoplasm.

Identifier: GO:0006405
Synonyms: RNA export from cell nucleus; RNA export out of nucleus; RNA transport from nucleus to cytoplasm; RNA-nucleus export
Parent terms: is a RNA transport; is a nuclear export
Child terms with annotated genes: mRNA export from nucleus (28); tRNA export from nucleus (4)
Aspect: biological process
Evidence codes: IBA biological aspect of ancestor

Genes annotated directly: involved in, IBA (7):
ANIA_02086, ANIA_03012, ANIA_04499, ANIA_05627, ANIA_06738, ANIA_10112, sonA

Further genes annotated to more specific terms (31):
- ANIA_01157 (protein gle1)
- ANIA_01190 (protein nup84)
- ANIA_01238 (protein nup120)
- ANIA_01245 (proteasome regulatory particle lid subunit SEM1)
- ANIA_01326 (COPI-interacting protein CEX1)
- ANIA_02226 (putative THO complex component (Rlr1))
- ANIA_02737 (mRNA export factor mexA)
- ANIA_03651 (WD repeat-containing protein)
- ANIA_03864 (protein nxtA)
- ANIA_04293 (protein nup133)
- ANIA_04862 (GTPase-activating protein RNA1)
- ANIA_05482 (Ran GTPase)
- ANIA_05499 (protein mlp1)
- ANIA_05717 (nuclear import receptor PSE1)
- ANIA_06142 (nuclear cap-binding protein subunit CBC2)
- ANIA_06143 (protein nup82)
- ANIA_06175 (uncharacterized protein)
- ANIA_06507 (NCBP1 family protein)
- ANIA_06651 (putative mRNA-nucleus export ATPase (Elf1))
- ANIA_07013 (THO complex subunit THO1/HPR1)
- ANIA_07726 (protein sac3)
- ANIA_09109 (protein nup85)
- ANIA_09398 (snoRNA-binding rRNA-processing protein ENP1)
- ANIA_09509 (SAP domain-containing protein)
- dbp5 (ATP-dependent RNA helicase DBP5)
- hulA
- iws1
- los1
- nic96 (linker nucleoporin NIC96)
- spt6 (chromatin-remodeling histone chaperone SPT6)
- sub2
